glucose-6-phosphate dehydrogenase activity
Xenopus tropicalis, Gene Ontology annotations

Catalysis of the reaction: D-glucose 6-phosphate + NADP+ = D-glucono-1,5-lactone 6-phosphate + NADPH + H+.

Identifier: GO:0004345
Synonyms: 6-phosphoglucose dehydrogenase activity; D-glucose 6-phosphate dehydrogenase activity; G6PDH; glucose 6-phosphate dehydrogenase (NADP) activity; glucose-6-phosphate 1-dehydrogenase activity; NADP-dependent glucose 6-phosphate dehydrogenase activity
Parent terms: is a oxidoreductase activity, acting on the CH-OH group of donors, NAD or NADP as acceptor
Aspect: molecular function
Evidence codes: IBA biological aspect of ancestor; IEA electronic annotation

Genes annotated directly (2):
- g6pd (glucose-6-phosphate dehydrogenase): enables, IEA; IBA
- h6pd (hexose-6-phosphate dehydrogenase (glucose 1-dehydrogenase)): enables, IEA; IBA
